Organism: Caenorhabditis elegans
Source: WormEnrichr library GO Biological Process AutoRIF
Set type: genes linked to the term through PubMed papers that mention both

Genes (238):
aak-2, aakb-1, aakg-1, aakg-4, aakg-5, age-1, ahr-1, akt-1, akt-2, apy-1, asm-3, atf-6, atg-16.2, B0280.11, bas-1, bec-1, bli-4, C17H12.8, cat-4, catp-1, ceh-10, ceh-23, clc-1, clec-67, cmk-1,
cnb-1, cpr-1, crh-1, ctl-1, cul-4, cyp-35B1, daf-10, daf-12, daf-14, daf-15, daf-16, daf-18, daf-2, daf-22, daf-28, daf-3, daf-36, daf-41, daf-5, daf-7, daf-8, daf-9, ddb-1, ddl-1, ddl-2,
dhs-16, dim-1, din-1, djr-1.2, dop-3, dpy-21, drl-1, eak-3, eat-2, egl-1, egl-15, egl-17, egl-27, egl-3, egl-30, egl-4, egl-9, elo-2, elt-2, eor-1, epi-1, eri-1, ets-4, exp-2, F46C5.9,
fat-2, fat-6, fat-7, flp-18, flp-6, ftn-1, gcy-22, gcy-31, gcy-33, gcy-35, gla-3, glb-1, gld-1, glod-4, glt-3, goa-1, gpa-1, gpa-11, gpa-3, gpa-9, gpc-1, gpd-2, gpd-3, gsk-3, gsp-4,
gst-10, gst-20, hen-1, hif-1, hlh-30, hpa-1, hpa-2, hpl-2, hsd-1, hsf-1, hsp-16.1, hsp-16.2, hsp-90, hyl-1, hyl-2, ida-1, ife-1, ifta-2, ins-1, ins-17, ins-18, ins-23, ins-3, ins-33, ins-4,
ins-6, ins-7, irg-5, isp-1, ist-1, itr-1, jun-1, kgb-2, kin-29, kpc-1, kri-1, lbp-3, lbp-8, lec-6, let-23, let-363, let-60, let-756, lig-4, lin-12, lin-40, lin-45, lys-1, lys-7, mdt-15,
mef-2, mev-1, moa-1, mod-5, mpk-1, mpz-1, mrp-1, mtl-1, mut-16, mxl-3, nca-2, ndg-4, nhr-1, nhr-49, nhr-69, nhr-8, nhr-80, npr-1, nrf-5, nrf-6, nuo-6, ocr-2, odr-2, odr-3, odr-7,
oga-1, ogt-1, oxi-1, pash-1, pdfr-1, pdk-1, pept-1, pha-4, pkc-1, pmk-1, pnp-1, ppk-1, pqm-1, pqn-29, prmt-1, rheb-1, ric-4, rict-1, rnst-2, rsks-1, sacy-1, sbp-1, sdf-9, sek-1, ser-1,
ser-4, ser-5, ser-7, set-4, sgk-1, shc-1, sir-2.1, skn-1, sod-3, spp-1, sra-11, srh-100, srh-234, srr-4, ssu-1, tatn-1, tax-2, tax-4, tax-6, thn-2, tir-1, tol-1, tph-1, ttx-3, unc-2,
unc-31, unc-49, unc-64, unc-68, unc-77, utx-1, vab-1, vang-1, vhl-1, vit-2, W07B8.4, wdr-23, wwp-1

Gene set: insulin receptor signaling pathway (GO:0008286)
